Organism: Sus scrofa
Source: Gene Ontology annotations
Aspect: cellular component
Evidence codes: IEA electronic annotation

Genes annotated directly (1):
- SNTG1: part of, IEA

GO term: syntrophin complex
A protein complex that includes alpha-, beta1-, beta2-syntrophins and syntrophin-like proteins; the syntrophin complex binds to the second half of the carboxy-terminal domain of dystrophin; also associates with neuronal nitric oxide synthase.
Identifier: GO:0016013
Parent terms: is a plasma membrane protein complex; part of dystrophin-associated glycoprotein complex
